Set: MP:0005668 decreased circulating leptin level
Species: Mus musculus
Database: Enrichr library MGI Mammalian Phenotype 2017
Set type: genes associated with a phenotype

Genes (89):
Acacb, Acss1, Actb, Adcy3, Agpat2, Agrp, Akt1, Akt2, Hap1, Apoe, Arrdc3, Dok1, Atm, Bcat2, Bscl2, C3, Cacna1b, Camkk2, Cav1, Cavin1, Cbl, Ccdc3, Cebpa, Cers6, Chrm3,
Cideb, Cidec, Cnr1, Crbn, Crh, Dgat1, Dmbx1, Dsg3, Eif4ebp1, Elovl6, Fabp5, Ffar3, Fto, Gatm, Gcgr, Gnas, Gng3, Htr2c, Ikbke, Inpp5k, Inppl1, INS, Khdrbs1, Lep, Lepr,
Lmna, Lpin1, Mapk8, Mapk8ip1, Mark2, Mchr1, Mstn, Ncor2, Nos2, Pde10a, Pla2g1b, Plin1, Plin2, Pmch, Pnrc2, Pparg, Prkaa2, Prkab1, Prkar2b, Prlr, Ptpn1, Ptpn11, Rapgef3, Retnlb, Rln3,
Rps6ka3, Scn4a, Sertad2, Sik3, Slc27a5, Slurp1, Socs3, Tgfb1, THUMPD3-AS1, Tlr2, Tnf, Tnks, Wfs1, Zbtb20
